# E2F5 (E2F transcription factor 5)

Organism: Homo sapiens
Source: ChEA3 tissue library, endocrine glands
Content: genes co-expressed with the factor in samples of this tissue

Co-expressed genes (300):
GLRX3, U2SURP, IL20RB, BAIAP2L2, EIF3FP3, PIP5K1A, NLGN1, RBM34, AP3M1, SMG1P7, DNAH10OS, MIER1, IL31RA, PAPPA2, RP11-119H12.4, RUMY3, EXOSC3, RP11-560O20.1, FKTN, ARNT, TFAM, COP1, VCPIP1, IARS1, CSPP1,
CCNB3, HKDC1, CENPP, TBC1D12, SENP3-EIF4A1, RP11-209M4.1, RP11-697E2.7, EXOSC3P1, AC009133.22, BICC1, BASP1P1, ARSL, TM4SF19, C8orf88, CPA6, LGSN, ZFP37, RBMXL1, FLG, WDR43, TTLL6, OTUD6B, PES1, CACNA2D4, OR2L8,
NOC3L, AP004290.1, RAB2A, FIGN, VSX1, CCDC162P, FERRY3, PCDHA9, MRPL50P2, EVI2A, ITGB1, LYAR, ABCA12, TGFB2, TAS2R10, TP53RK, SP140, PMS2, GCNT3, ZFP1, LRPPRC, CFAP418, AGPAT4, ZHX1-C8orf76, UBXN2B,
SLCO1B3, CTD-2547L16.3, NUP88, BCL2L12, UGCG, AP000295.9, HNF4G, KRT15, RGPD1, FXYD2, SMC2, SH2D5, CENPN, RB1CC1, PRC1, RIN1, PLK2, AIMP1P2, PADI3, SPDYA, UBE2W, PHF13, CLCA3P, NRIP3, TP53,
OTUB2, ERH, SLC22A20P, NUDCD1, RP11-166B2.1, ZFAND4, CNTNAP3, TRIM6, LEAP2, FAABTP, KIF14, SNX25P1, WASHC4, TRMT61B, SNX16, EXT1, FUBP1, PSMC3IP, TAF2, HSF2, UGT2B7, AC125634.1, ZNF326, FBXO28, ZIC5,
INTS12, NEK2P4, HAVCR1, POLE3, MRPS22, ARHGAP11A, SIGLEC15, RBBP5, ELP4, C8orf76, UBE2G1, SNRPD2, ALDH1L2, SEC23IP, CPSF3, NAA16, FAM9C, RRAS2, KIF20B, AL022067.1, SLC35D4, E2F6, KDM5B, ZNF239, XPO4,
ILDR2, CDC20, UBE2K, UBIAD1, AC006011.4, INO80, MSANTD3-TMEFF1, SEPTIN14P12, TEX10, SLC25A32, RIMOC1, NUP133, VPS33A, ACTG1P13, MTDH, RP1-138B7.6, RMC1, TOR1A, MPST, OBI1, HSBP1L1, SHLD1, RP11-195C7.3, SLC60A2, ORC3,
CPNE7, MYLKP1, SLCO1B7, SLC25A30, CTD-2021K4.1, FUT9, CCDC169-SOHLH2, NUDT15, KAAG1, CUL7, AC074019.2, RP4-576H24.2, GOLGA7B, GGH, RP11-30L15.4, RPF1, MORF4L1P7, RXFP4, ODF2, STAU2, RPUSD4, ESPL1, UTP25, RP11-270F18.2, BCAT1,
PAXIP1, NRAS, WDFY1, UTP23, PRKCE, APIP, UHMK1, OPA3, ABCC2, SNX30, PEX11B, SIKE1, ZNF143, RP11-345I18.4, RP11-146E13.5, MSANTD3, NEMP1, PKHD1, ABL2, GTSE1, CENPF, NPM1P26, RP11-96O20.4, PDS5B, WDHD1,
SIRPD, KHDC4, CCNJL, SASS6, HABP2, TAS2R14, RP1-186E20.1, RP11-463D19.2, HAUS2, CCDC34, SLC36A4, OSCAR, HMGB1P10, CCDC138, LHX4, DEPDC5, SLC20A1, TGIF2P1, MRPS30, FERP1, ASPM, HPS3, VRTN, UBASH3B, AKR1D1,
MTRR, INIP, SHC1, PAX6, RC3H2, ZNF277, POU5F1P4, HNRNPA1P49, RAD51, ECT2, MTHFD2, RP11-864N7.2, PPRC1, PRMT1, MYL12AP1, PTPN14, DEPDC1, WASHC5, FBXO5, RP11-544O24.2, PTTG1, PLEKHA3P1, CDC25C, FSBP, BBS7,
PLPP5, PKIA, PTPDC1, RP11-570P14.1, GOLPH3L, KCTD4, AC017081.1, AC017081.3, QSOX2, LMO1, FOXD4L6, CHRDL1, NSMCE2, CATSPER2P1, OTX1, OR2L5, SKA2, RUMY2, FOXD2, OR2AK2, MFSD12, SHANK1, DCAF6, AC243687.1, TM9SF3
